Organism: Rattus norvegicus
Source: Alliance of Genome Resources disease annotations
Evidence codes: IEA electronic annotation

Associated genes (5):
- Ctla4 (cytotoxic T-lymphocyte-associated protein 4): implicated via orthology, IEA based on CTLA4 (Hsa)
- Icos (inducible T-cell co-stimulator): implicated via orthology, IEA based on ICOS (Hsa)
- RT1-B (RT1 class II, locus B): implicated via orthology, IEA based on HLA-DQB1 (Hsa)
- RT1-Bb (RT1 class II, locus Bb): implicated via orthology, IEA based on HLA-DQB1 (Hsa)
- Tnfrsf13b (TNF receptor superfamily member 13B): implicated via orthology, IEA based on TNFRSF13B (Hsa)

Disease: immunoglobulin alpha deficiency
A B cell deficiency that is an autosomal recessive disorder that has material basis in mutation in the IgA (CD79 alpha) antigen receptor.
Identifier: DOID:0060025
Synonyms: gamma-A-globulin deficiency; IgA deficiencies; IgA deficiency
Parent terms: is a autosomal recessive disease; is a dysgammaglobulinemia; is a B cell deficiency
